# Zfp458 (zinc finger protein 458)

Organism: Mus musculus
Source: DoRothEA, low-confidence levels D and E
Confidence scale: A (highest, curated) to E (lowest, predicted from motifs or co-expression)

Confidence E, positive mode of regulation (210):
1600012H06Rik, 4930453N24Rik, 6030458C11Rik, Abraxas2, Adnp, Aggf1, AI597479, Airim, Akap10, Ankrd49, Ap3m1, Apc, Api5, Appl1, Asb7, Asnsd1, Aste1, Asxl2, AW549877, Bbs10, Bbs12, BC005537, Brap, Brox, Btf3l4,
Card6, Cbll1, Ccdc43, Cdc23, Cdc40, Cdk19, Cdkn2aip, Cep76, Champ1, Cnot7, Cnot8, Coil, Commd8, Cpsf3, Crnkl1, Cstf1, Ctr9, Cul2, Cyb5r4, D16Ertd472e, Dbr1, Dbt, Dclre1c, Dcph1, Ddx20,
Dis3, Dlat, Dnajb14, Dnajc14, Eif5, Elf1, Esco1, Etaa1, Exoc8, Fastkd3, Fbxl3, Fbxo28, Fbxo45, Gatc, Gcc1, Gmeb1, Golga5, Gpatch11, Gtf2e1, Gtf2h1, Gtf3c3, Gtf3c4, Gtpbp10, Helq, Homez,
Ifnar1, Ints10, Irak4, Jrkl, Kansl2, Kctd18, Kdm5a, Klhl20, Klhl28, Klhl8, Klhl9, Larp7, Llph, Lratd2, Lrif1, Manea, Mat2b, Mcmbp, Mettl18, Mfap3, Mkks, Mob1a, Mphosph10, Mrfap1, Msl2,
Mtdh, Mterf1a, Mterf1b, Mtf1, Mtif2, Ncbp2, Nemf, Nfxl1, Nkapd1, Noa1, Nol11, Nol8, Obi1, Palb2, Pank2, Parp4, Pdcl, Pdik1l, Pggt1b, Phax, Ppm1d, Ppp1r3d, Ppp4r3b, Prdm4, Psen1,
Psmd5, Ranbp6, Rbbp5, Resf1, Rest, Rfwd3, Rnf6, Rp2, Rpl7l1, Scyl3, Senp1, Sike1, Slc30a5, Slc30a6, Slu7, Smarcad1, Smc3, Smcr8, Snx2, Snx6, Socs6, Spast, Sprtn, Spty2d1, Taf5,
Tasor, Tdp2, Tfam, Tfb2m, Tfip11, Tgfbr2, Tgs1, Tigd2, Tmem184c, Tmem209, Tmx1, Topbp1, Topors, Trappc8, Trip11, Trmt5, Trpm7, Ttf1, Txndc12, Txndc9, Txnl4b, Upf2, Usf3, Usp1, Usp8,
Utp23, Utp25, Vcpip1, Virma, Vta1, Wdcp, Wdr53, Yipf5, Zbtb24, Zbtb6, Zc3h13, Zfp112, Zfp180, Zfp260, Zfp277, Zfp317, Zfp322a, Zfp39, Zfp398, Zfp518b, Zfp623, Zfp646, Zfp65, Zfp654, Zfp661,
Zfp78, Zfp780b, Zfp790, Zfp830, Zfy1, Zfy2, Zkscan3, Zkscan4, Zscan12, Zscan29
